gamma-tubulin ring complex
Saccharomyces cerevisiae S288C, Gene Ontology annotations

A complex of gamma tubulin and associated proteins thought to be formed by multimerization of gamma-tubulin small complexes. An example of this structure is found in Schizosaccharomyces pombe.

Identifier: GO:0000931
Synonyms: gamma-TuRC
Parent terms: is a gamma-tubulin complex
Aspect: cellular component
Evidence codes: IBA biological aspect of ancestor

Genes annotated directly (1):
- TUB4 (gamma-tubulin): part of, IBA
